GIMAP2 (Homo sapiens): relations recorded in curated interaction databases

GIMAP2 interacts with ARFIP1 (BioGRID) [PMID 33961781]; FBP1 (IntAct/BioGRID) [PMID 28514442]; GIMAP7 (IntAct/DIP) [PMID 23454188]; HTT (IntAct) [PMID 32814053]; LDAF1 (BioGRID) [PMID 33961781]; PNPLA2 (BioGRID) [PMID 33961781]; PRMT8 (IntAct/BioGRID) [PMID 28514442, 33961781]; STOM (IntAct/BioGRID) [PMID 26186194, 28514442, 33961781]; TOR1B (IntAct/BioGRID) [PMID 26186194, 28514442, 33961781]; TRIM54 (IntAct/BioGRID) [PMID 31391242].